Organism: Homo sapiens
Source: Harmonizome dataset GO Molecular Function Annotations 2025
Set type: molecular function
Association: gene-molecular function associations from curated gene annotations
Measurement: association by literature curation

Genes (7):
HNRNPU, LEO1, PCIF1, SCAF8, SCAF4, BRD4, SCAF1

Set: RNA polymerase II C-terminal domain binding
Link: http://amigo.geneontology.org/amigo/term/GO:0099122
